WIPF1 (Homo sapiens): relations recorded in curated interaction databases

WIPF1 interacts with ABI1 (HPRD) [PMID 16055720]; ABI2 (IntAct/BioGRID) [PMID 25416956, 29892012, 32296183]; ACTA1 (IntAct) [PMID 11331876]; ACTC1 (HPRD) [PMID 12029088]; ACTG1 (BioGRID) [PMID 11331876]; ALAS1 (IntAct/BioGRID) [PMID 25416956]; APBB1 (BioGRID/HPRD) [PMID 16055720]; BAG3 (BioGRID) [PMID 23824909]; CACNG2 (IntAct/BioGRID) [PMID 32296183]; CDC42 (BioGRID) [PMID 11331876, 31871319]; CIB1 (HPRD) [PMID 16582881]; CRKL (BIND/HPRD) [PMID 12504004]; CTTN (IntAct/BioGRID/HPRD) [PMID 12620186]; CYFIP2 (HPRD) [PMID 16055720]; DDX39A (BioGRID) [PMID 32393512]; ELAVL1 (BioGRID) [PMID 19322201]; ENAH (HPRD) [PMID 16055720]; FASTK (IntAct/BioGRID) [PMID 25416956, 31515488]; FYN (IntAct) [PMID 17474147]; GAN (BioGRID) [PMID 26460568]; GRB2 (IntAct/BioGRID) [PMID 20936779, 21706016, 21988832, 28514442, 33961781]; HCK (IntAct/BioGRID/HPRD) [PMID 12029088]; HCLS1 (IntAct) [PMID 21398607]; HOMER3 (IntAct/BioGRID) [PMID 21516116, 25416956]; ITSN2 (BioGRID) [PMID 22558309].
WIPF1 interacts with LRRK2 (IntAct) [PMID 24510904]; MAP1LC3B (IntAct) [PMID 36935496]; MYC (IntAct) [PMID 21150319]; MYH9 (BioGRID) [PMID 35831314]; MYL12A (BioGRID) [PMID 35831314]; MYL6 (BioGRID) [PMID 35831314]; NCK1 (IntAct/DIP/BioGRID/HPRD) [PMID 9694849, 10878810, 12620186, 26496610, 33961781]; NCK2 (IntAct/BioGRID) [PMID 26186194, 28514442, 32296183, 33961781]; NCKAP1 (HPRD) [PMID 16055720]; NHLRC2 (BioGRID) [PMID 30397336]; PACSIN1 (BioGRID) [PMID 19041431]; PACSIN2 (BioGRID) [PMID 19041431]; PACSIN3 (BioGRID) [PMID 19041431]; PRKCQ (HPRD) [PMID 12504004]; PRPF40A (BioGRID) [PMID 16055720]; PRSS21 (HPRD) [PMID 16055720]; PSTPIP1 (BioGRID) [PMID 19041431]; RER1 (IntAct/BioGRID) [PMID 32296183]; RIGI (BioGRID) [PMID 32513696]; ROBO4 (IntAct) [PMID 18948384]; SEC24C (IntAct/BioGRID) [PMID 25416956]; SH3KBP1 (BioGRID) [PMID 19531213]; SH3RF1 (BioGRID) [PMID 32296183]; SRGAP2 (BioGRID) [PMID 19041431]; SUPT5H (IntAct/BioGRID) [PMID 26496610].
WIPF1 interacts with VASP (HPRD) [PMID 16055720]; WAS (BIND/IntAct/DIP/BioGRID/HPRD) [PMID 9405671, 9694849, 10202051, 12504004, 12591280, 16055720 and 9 more]; WASF2 (HPRD) [PMID 16055720]; WASL (IntAct/BioGRID/HPRD) [PMID 11331876, 12372256, 16055720, 16582881, 23414517, 25416956 and 3 more]; WBP4 (IntAct/BioGRID) [PMID 16055720]; WIPF2 (HPRD) [PMID 16055720]; WWP2 (IntAct/BioGRID) [PMID 21516116, 25416956]; ZAP70 (HPRD) [PMID 12504004].
WIPF1 is in a complex with ACTA2 (CORUM) [PMID 16606694]; CRKL (CORUM) [PMID 12504004]; DOCK8 (CORUM) [PMID 27599296]; MYH9 (CORUM) [PMID 16606694]; MYL12A (CORUM) [PMID 16606694]; MYL6 (CORUM) [PMID 16606694]; WAS (CORUM) [PMID 12504004, 16606694, 27599296]; ZAP70 (CORUM) [PMID 12504004].